Organism: Mus musculus
Source: miEAA, GO Annotations indirect mature

microRNAs (14):
- mmu-miR-10a-5p
- mmu-miR-10b-5p
- mmu-miR-15a-5p
- mmu-miR-3065-5p
- mmu-miR-3082-5p
- mmu-miR-335-5p
- mmu-miR-339-5p
- mmu-miR-344d-3p
- mmu-miR-344e-3p
- mmu-miR-3471
- mmu-miR-362-5p
- mmu-miR-410-3p
- mmu-miR-672-5p
- mmu-miR-706

microRNA set: mitotic sister chromatid segregation (GO:0000070)
